Marginal zone(MZ)-like B cell, Blood
Homo sapiens, CellMarker 2.0

Papers: A Computational Pipeline for the Diagnosis of CVID Patients. Frontiers in immunology 2019 (PMID 31543876) | B-Cell Immunophenotyping to Predict Vaccination Outcome in the Immunocompromised - A Systematic Review. Frontiers in immunology 2021 (PMID 34557188)
Tissue: Blood
Condition: normal

Marker genes (3):
- CD40LG (CD40 ligand): experiment (PMID 34557188)
- CD27 (CD27 molecule): experiment (PMID 31543876, 34557188)
- IgD: experiment (PMID 31543876, 34557188)
